Organism: Aspergillus nidulans FGSC A4
Source: Gene Ontology annotations
Aspect: cellular component
Evidence codes: IBA biological aspect of ancestor; IEA electronic annotation

Genes annotated directly (3):
- ANIA_01762 (LAMTOR1/MEH1 family protein): located in, IEA
- ANIA_07037 (ESCRT-II subunit protein VPS36): is active in, IBA | located in, IEA
- ANIA_10129 (ESCRT-I subunit protein VPS28): located in, IEA

Further genes annotated to more specific terms (2):
- atg15 (triglyceride lipase ATG15)
- mon1

GO term: late endosome membrane
The lipid bilayer surrounding a late endosome.
Identifier: GO:0031902
Parent terms: is a endosome membrane; part of late endosome
Child terms with annotated genes: multivesicular body membrane (2)
